Organism: Homo sapiens
Source: ChEA3 tissue library, breast
Content: genes co-expressed with the factor in samples of this tissue

Co-expressed genes (300):
SMG1, CEP350, PHC3, HERC1, VPS13D, UBN2, SYNE2, PRR14L, ALMS1, BIRC6, INO80D, USP34, KMT2A, USF3, NOTCH2NLA, SMG1P3, MGA, ZBTB37, PATJ, PRRC2C, SMG1P1, RP11-1023L17.1, ZNF460, HIVEP1, ATF7IP,
MDM4, ZNF292, ZNF407, ELK4, ARID1B, WDFY3, HELZ, RP11-274B21.1, TULP4, NF1, MDN1, NBPF19, NFAT5, ZNF33A, ANKRD17, VPS13B, NR2C2, LATS1, POGZ, DDX17, ARID2, TAOK1, TTC3, MRTFB, RREB1,
TRPS1, SCAF11, CEP192, LPP, BLTP1, NIPBL, PSMD10P1, AP000769.1, SPDYE16, N4BP2L2, DGKH, RALGAPA1, SPG11, SHANK2, RNF213, NSD1, ZNF518A, KMT2C, AC092881.1, CLOCK, ZBED6, THADA, ITPR2, PBX1, KANSL1,
SNX27, PHIP, VPS13C, BMS1P1, ATAD2B, SFT2D2, KMT2D, ZC3H11A, EP300, RIF1, ZNF507, REV3L, ZKSCAN1, RBM12B, SHPRH, RNF169, SP1, BPTF, MON2, XRN1, MACF1, TAF1, CREBBP, RAB11FIP1P1, MAGI3,
RBM33, MKLN1, SETX, ZNF91, ZNF621, PPP1R9A, PPP1R12B, CHD2, POU5F1P4, CPLANE1, HECTD4, DMXL1, SPDYE1, ANKHD1, RP11-124L9.2, CHD9, SMG1P4, TPR, LRBA, DYRK1A, NBPF10, SMARCA2, MTRNR2L8, WNK1, PHF3,
ASXL2, NPIPB4, DDX3P1, GATAD2B, UTRN, SETD2, HEATR5B, CDK13, LRRC37A4P, AKAP13, BRD10, DOP1A, LRRC37A2, MAP3K2, NBPF14, ZNF587B, ZNF609, HUWE1, TAS2R13, NCOR1, ZNF236, DICER1, AC007000.10, MCM9, ZNF451,
SPICE1, VPS13A, ATR, KMT2E, NHLRC2, MYO9A, DIP2C-AS1, RP11-95J11.1, ARHGEF11, BAZ2B, TAS2R64P, PFN1P2, BNIP3P40, LRIG2, BMPR2, TSC1, HAPSTR1, ATXN7, SETD5, PRDM2, B3GALT2, SPEN, FRYL, GOLGB1, BICRAL,
GK5, ATXN1, NOTCH2, RELCH, SOS1, ZFX, SRCAP, CBX5, ZBTB41, DMTF1, NCOA1, ATRX, ATM, TET2, WASH5P, UBR4, ARHGAP35, BRWD1, CCDC14, TMEM14EP, TNRC6A, POU2F1, TARBP1, VCPIP1, SZT2,
ZDHHC21, JMJD1C, SCAF8, CHD7, AKAP9, RP11-506H20.2, ZNF736, NCOA2, TASOR2, COX5BP3, ITSN2, ZNF43, DMXL2, OGT, ANKRD36, MYSM1, RP11-553D4.2, BDP1, AFDN, MTCL2, TMEM63A, RO60, BMP2KL, TCF20, SPDYE5,
RANBP2, WDR7, RP11-1264N5.1, ZNF514, RP11-17E4.1, DNAH14, FARP1, DENND11, AGO2, POMK, AKAP11, TNRC6B, MBD5, ZNF318, GIGYF2, RP11-39E3.5, CH17-64J14.4, MARF1, PTPN4, CEP295, RICTOR, ZNF808, ADAR, GOLGA3, BCLAF1,
ZNF107, HSPE1P28, ERCC6L2, CASP8AP2, CFLAR, LRP6, DOCK1, USP24, RP11-473O4.1, SRRM2, AC159540.14, ZNF652, GPATCH2L, TRIP11, ABI2, TET1, ZBTB24, PHF20L1, MPDZ, KDM3B, ARFGEF3, DIP2A, TRRAP, CLMN, YLPM1,
APC, REV1, AGO3, KDM4C, MTRNR2L11, LYST, AFF1, FNIP1, ZNF260, TAS2R30, SETDB1, ATG2B, CREB1, INTS3, MTRNR2L12, NDUFA3P2, ZNF33B, NEBL, NUP214, ANKRD36C, POLR2J3, PIK3C2A, BMS1P2, ENOSF1, NKTR

Transcription factor: ASH1L (ASH1 like histone lysine methyltransferase)
